# chr3 49020148 49020709

Organism: Homo sapiens
Source: miEAA, miRBase Cluster precursor

microRNAs (2):
hsa-mir-191, hsa-mir-425
